CLCN2 (Homo sapiens): relations recorded in curated interaction databases

CLCN2 interacts with AARSD1 (IntAct) [PMID 25036637]; AQP3 (BioGRID) [PMID 33961781]; ATXN1 (IntAct/BioGRID) [PMID 23275563]; BAG2 (IntAct) [PMID 25036637]; BPIFB1 (BioGRID) [PMID 33961781]; C1orf52 (IntAct/BioGRID) [PMID 26496610]; CRBN (BioGRID) [PMID 32466489]; CUL4A (BioGRID) [PMID 32466489]; CUL4B (BioGRID) [PMID 32466489]; DDB1 (BioGRID) [PMID 32466489]; DMBT1 (BioGRID) [PMID 33961781]; DNTTIP1 (IntAct/BioGRID) [PMID 26496610]; EIF4G1 (IntAct/BioGRID) [PMID 26496610]; FHL3 (BioGRID) [PMID 26871637]; GPKOW (IntAct/BioGRID) [PMID 26496610]; IGLC2 (BioGRID) [PMID 33961781]; JCHAIN (BioGRID) [PMID 33961781]; KLHDC2 (IntAct/BioGRID) [PMID 26496610]; LACRT (BioGRID) [PMID 33961781]; LYZ (BioGRID) [PMID 33961781]; MAX (BIND) [PMID 12808131]; MLF1 (IntAct) [PMID 25036637]; MPO (BioGRID) [PMID 33961781]; MUC13 (IntAct/BioGRID) [PMID 26496610]; MUC5B (BioGRID) [PMID 33961781].
CLCN2 interacts with MYC (BIND) [PMID 12808131]; MYH9 (IntAct/BioGRID) [PMID 30021884]; NRAS (BioGRID) [PMID 30639242]; NUDCD3 (IntAct) [PMID 25036637]; NVL (IntAct/BioGRID) [PMID 26496610]; PEX10 (IntAct/BioGRID) [PMID 26496610]; PIGH (BioGRID) [PMID 33961781]; PIGR (BioGRID) [PMID 33961781]; PPIA (BioGRID) [PMID 33961781]; PPP1CA (IntAct/BioGRID) [PMID 22321011]; PSMD2 (IntAct) [PMID 25036637]; PSME3IP1 (IntAct/BioGRID) [PMID 26496610]; PTGES3L-AARSD1 (IntAct) [PMID 25036637]; RAB11FIP2 (IntAct/BioGRID) [PMID 26496610]; SEC62 (BioGRID) [PMID 33961781]; SGTA (IntAct) [PMID 25036637]; SH2D2A (BioGRID) [PMID 33961781]; SNIP1 (IntAct/BioGRID) [PMID 26496610]; SRP14 (IntAct/BioGRID) [PMID 26496610]; SRSF8 (IntAct/BioGRID) [PMID 26496610]; STUB1 (IntAct) [PMID 25036637]; SUGT1 (IntAct) [PMID 25036637]; TOE1 (IntAct/BioGRID) [PMID 26496610]; UBQLN1 (IntAct/BioGRID) [PMID 26871637]; VIM (BioGRID) [PMID 33961781].
CLCN2 interacts with YJU2 (IntAct/BioGRID) [PMID 26496610]; ZCCHC10 (IntAct/BioGRID) [PMID 26496610]; ZNF668 (IntAct/BioGRID) [PMID 26496610].